Cerebellar cyst
Homo sapiens, DisGeNET, all sources

UMLS: C1847762
Class: Finding

Score 0.1 to 0.3 (14):
COL3A1, DAG1, FKTN, POMT1, GMPPB, POMT2, EXOSC3, POMGNT1, FKRP, CEP290, POMK, B3GALNT2, LAMA1, CRPPA
